Relations of Homo sapiens PIH1D1 in MSigDB transcription factor motif sets, through Pathway Commons

PIH1D1 has its expression controlled by ETS2; ETV7; GABPA; GABPB2; KAT2B.